# B cells, Blood

Organism: Mus musculus
Source: singleCellBase
Tissue: Blood

Markers, PMID 29440259 (2):
Ebf1, Pax5

Markers, PMID 29440259 (3):
Igll1, Ebf1, Cd79b

Markers, PMID 29899037 (3):
- Bst1 (bone marrow stromal cell antigen 1)
- Gfra2 (glial cell line derived neurotrophic factor family receptor alpha 2)
- Cd19 (CD19 antigen)

Markers, PMID 29899037 (3):
Cd19, Kit, Ms4a1

Markers, PMID 29899037 (3):
Kit, Cd19, Cr2

Markers, PMID 29921301 (4):
- Cd79b (CD79B antigen)
- Cd79a (CD79A antigen (immunoglobulin-associated alpha))
- Cd74 (CD74 antigen (invariant polypeptide of major histocompatibility complex, class II antigen-associated))
- Cd83 (CD83 antigen)

Markers, PMID 29921301 (3):
Vpreb1a, Cd79b, Cd79a

Markers, PMID 29921301 (3):
- Cd79a (CD79A antigen (immunoglobulin-associated alpha))
- Cd79b (CD79B antigen)
- Vpreb3 (V-set pre-B cell surrogate light chain 3)

Markers, PMID 30283141 (3):
- Dntt (deoxynucleotidyltransferase, terminal)
- Rag1 (recombination activating 1)
- Rag2 (recombination activating gene 2)

Markers, PMID 30283141 (6):
Stmn1, Cd79b, Mki67, Cd79a, Chchd10, Cd19

Markers, PMID 30283141 (3):
Rag2 Rag1 Pax5

Markers, PMID 30283141 (5):
- Cd79a (CD79A antigen (immunoglobulin-associated alpha))
- Cd19 (CD19 antigen)
- Cd74 (CD74 antigen (invariant polypeptide of major histocompatibility complex, class II antigen-associated))
- Cd79b (CD79B antigen)
- Ms4a1 (membrane-spanning 4-domains, subfamily A, member 1)

Markers, PMID 30561324 (1):
Cd19

Markers, PMID 30564855 (11):
Ms4a1, Cd86, Cd19, Cd40, Cd38, Fcer2a, Cd79a, Cr2, Cd24a, H2-Ab1, Cd22

Markers, PMID 31439836 (1):
Vpreb3

Markers, PMID 31551511 (1):
Cd79a

Markers, PMID 31574155 (1):
Cd79a

Markers, PMID 31689243 (2):
Cd79b, Cd19

Markers, PMID 32075963 (1):
- Cd79a (CD79A antigen (immunoglobulin-associated alpha))

Markers, PMID 32337387 (5):
Cd83, Cd79a, Jchain, Ighm, Cd22

Markers, PMID 32413320 (1):
Ptprc

Markers, PMID 32668198 (1):
Cd79a

Markers, PMID 32929473 (2):
- Cd19 (CD19 antigen)
- Cd79a (CD79A antigen (immunoglobulin-associated alpha))

Markers, PMID 33010224 (7):
Bach2, Ccr6, S1pr1, Il9r, Zbtb32, Cd38, Klf2

Markers, PMID 33302977 (4):
Id3, Pax5, Ebf1, Bach2

Markers, PMID 33302977 (1):
CD23

Subtypes: Committed B-cell progenitors; Early B cells; LP cells; Pro_B cells; B cells, mature; B cells, immature; Pre-B cells; Early pro-b cells; Immature B cells; Late pro-b cells; Mature B cells; Memory B cells; Follicular B cells; Follicular naive B cells
Papers: Three-step transcriptional priming that drives the commitment of multipotent progenitors toward B cells | Dissection of progenitor compartments resolves developmental trajectories in B-lymphopoiesis | dropEst:pipeline for accurate estimation of molecular counts in droplet-based single-cell RNA-seq experiments | Single-cell transcriptomics of 20 Mouse organs creates a Tabula Muris | Murine HSCs contribute actively to native hematopoiesis but with reduced differentiation capacity upon aging
